Disease: developmental and epileptic encephalopathy 122
Species: Mus musculus
Database: Alliance of Genome Resources disease annotations
Description: A developmental and epileptic encephalopathy that is characterized by infantile hypotonia, severe neurodevelopmental delay, intractable seizures, and distinct dysmorphic features and that has material basis in homozygous mutation in the MDGA2 gene on chromosome 14q21.
Identifier: DOID:0051091
Synonyms: DEE122
Parent terms: is a autosomal recessive disease; is a developmental and epileptic encephalopathy
Evidence codes: IEA electronic annotation

Associated genes (1):
- Mdga2 (MAM domain containing glycosylphosphatidylinositol anchor 2): implicated via orthology, IEA based on MDGA2 (Hsa)
